# Enteric neural crest cell progenitor cell, Embryo

Organism: Mus musculus
Source: CellMarker 2.0
Tissue: Embryo
Condition: normal

Marker genes (7):
- Cdh19 (cadherin 19, type 2): experiment (PMID 34497389)
- Erbb3 (erb-b2 receptor tyrosine kinase 3): experiment (PMID 34497389)
- Foxd3 (forkhead box D3): experiment (PMID 34497389)
- Mpz (myelin protein zero): experiment (PMID 34497389)
- Plp1 (proteolipid protein (myelin) 1): experiment (PMID 34497389)
- S100b (S100 protein, beta polypeptide, neural): experiment (PMID 34497389)
- Sox10 (SRY (sex determining region Y)-box 10): experiment (PMID 34497389)

Papers: Cells of the human intestinal tract mapped across space and time. Nature 2021 (PMID 34497389)
